Organism: Saccharomyces cerevisiae S288C
Source: Gene Ontology annotations
Aspect: biological process
Evidence codes: IDA direct assay

Genes annotated directly (1):
- HED1 (Hed1p): involved in, IDA PMID:18347097

GO term: negative regulation of DNA recombinase mediator complex assembly
Any process that stops, prevents or reduces the frequency, rate or extent of DNA recombinase mediator complex assembly.
Identifier: GO:1903873
Synonyms: down regulation of DNA recombinase mediator complex assembly; down regulation of DNA recombinase mediator complex formation; down-regulation of DNA recombinase mediator complex assembly; down-regulation of DNA recombinase mediator complex formation; downregulation of DNA recombinase mediator complex assembly; downregulation of DNA recombinase mediator complex formation
Parent terms: is a negative regulation of protein-containing complex assembly; is a regulation of DNA recombinase mediator complex assembly
Regulates: negatively regulates DNA recombinase mediator complex assembly
